# Anti-Ro/SS-A antibody positivity

Organism: Homo sapiens
Source: Human Phenotype Ontology gene annotations

The presence of autoantibodies in the blood circulation that react against Ro/SSA autoantigens.

Genes with this phenotype in their diseases (1):
- TRAF3 (TNF receptor associated factor 3): immunodeficiency 132B (OMIM:621096, 3/9)

Identifier: HP:0033555
Synonyms: Anti-Ro/SSA antibody positivity
Parent terms: is a Extractable nuclear antigen positivity
